# inner ear receptor cell differentiation involved in inner ear sensory epithelium regeneration

Organism: Gallus gallus
Source: Gene Ontology annotations
Aspect: biological process
Evidence codes: NAS non-traceable author statement

Differentiation of new inner ear sensory hair cells to replace those lost or destroyed by injury.

Genes annotated directly (2):
- FGF2 (fibroblast growth factor 2): involved in, NAS PMID:8789806
- RARB (retinoic acid receptor beta): involved in, NAS PMID:8789806

Identifier: GO:0070660
Parent terms: is a inner ear receptor cell differentiation; is a mechanoreceptor differentiation involved in mechanosensory epithelium regeneration; part of inner ear sensory epithelium regeneration
